Disease: cytochrome P450 oxidoreductase deficiency
Species: Xenopus tropicalis
Database: Alliance of Genome Resources disease annotations
Description: A steroid inherited metabolic disorder that is characterized by combined deficiency of P450C17 and P450C21 and accumulation of steroid metabolites and that has material basis in homozygous or compound heterozygous mutations in the POR gene, which encodes cytochrome p450 oxidoreductase, on chromosome 7q11.2.
Identifier: DOID:0080925
Synonyms: congenital adrenal hyperplasia due to cytochrome P450 oxidoreductase deficiency; disordered steroidogenesis due to cytochrome P450 oxidoreductase deficiency; DISORDERED STEROIDOGENESIS DUE TO POR DEFICIENCY
Parent terms: is a autosomal recessive disease; is a steroid inherited metabolic disorder
Evidence codes: IEA electronic annotation

Associated genes (1):
- por (P450 (cytochrome) oxidoreductase): implicated via orthology, IEA based on POR (Hsa)
